Kinase: ALK (ALK receptor tyrosine kinase)
Species: Homo sapiens
Database: KEA3, PTMsigDB library
Content: substrates from PTMsigDB

Substrates (8):
ALK, ATIC, GRB2, PTPN11, SFPQ, SRCIN1, STAT3, VASP
